PMC6930181 F2
Homo sapiens, Enrichr library PFOCR Pathways 2023

Study: PMC6930181
Set type: genes read from a pathway figure of a published paper
Resource: https://pfocr.wikipathways.org/

Genes (11):
- ARG2 (arginase 2)
- FASN (fatty acid synthase)
- G6PD (glucose-6-phosphate dehydrogenase)
- G6PDX
- GAPDH (glyceraldehyde-3-phosphate dehydrogenase)
- GAPDH-PS15
- GLS (glutaminase)
- MDH2 (malate dehydrogenase 2)
- ME2 (malic enzyme 2)
- PFKFB3 (6-phosphofructo-2-kinase/fructose-2,6-biphosphatase 3)
- PFKL (phosphofructokinase, liver type)
